# Mapk9 (mitogen-activated protein kinase 9)

Organism: Mus musculus
Source: RegNetwork

Targets (11):
Il1a, Il12b, Il6, Il12a, Il18, Il1b, Smad4, Tnf, Nos2, Jun, Il23a
